Set: Hypertrophy of clitoris
Species: Homo sapiens
Database: Enrichr library DisGeNET
Set type: genes associated with a disease
Resource: https://www.disgenet.org

Genes (56):
- GATA4 (GATA binding protein 4)
- RSPO1 (R-spondin 1)
- AR (androgen receptor)
- PEX13 (peroxisomal biogenesis factor 13)
- CCNQ (cyclin Q)
- PEX2 (peroxisomal biogenesis factor 2)
- CDC6 (cell division cycle 6)
- MAP3K1 (mitogen-activated protein kinase kinase kinase 1)
- TALDO1 (transaldolase 1)
- PEX14 (peroxisomal biogenesis factor 14)
- HCCS (holocytochrome c synthase)
- DMRT3 (doublesex and mab-3 related transcription factor 3)
- PEX11B (peroxisomal biogenesis factor 11 beta)
- PEX3 (peroxisomal biogenesis factor 3)
- GRIP1 (glutamate receptor interacting protein 1)
- PEX16 (peroxisomal biogenesis factor 16)
- ORC4 (origin recognition complex subunit 4)
- GMNN (geminin DNA replication inhibitor)
- PEX12 (peroxisomal biogenesis factor 12)
- SRY (sex determining region Y)
- UBR1 (ubiquitin protein ligase E3 component n-recognin 1)
- PEX19 (peroxisomal biogenesis factor 19)
- HSD3B2 (hydroxy-delta-5-steroid dehydrogenase, 3 beta- and steroid delta-isomerase 2)
- FREM2 (FRAS1 related extracellular matrix 2)
- PEX1 (peroxisomal biogenesis factor 1)
- PEX10 (peroxisomal biogenesis factor 10)
- DHCR7 (7-dehydrocholesterol reductase)
- ZFPM2 (zinc finger protein, FOG family member 2)
- TRAIP (TRAF interacting protein)
- CDT1 (chromatin licensing and DNA replication factor 1)
- PEX6 (peroxisomal biogenesis factor 6)
- NR5A1 (nuclear receptor subfamily 5 group A member 1)
- ATR (ATR checkpoint kinase)
- BSCL2 (BSCL2 lipid droplet biogenesis associated, seipin)
- CYP21A2 (cytochrome P450 family 21 subfamily A member 2)
- ESCO2 (establishment of sister chromatid cohesion N-acetyltransferase 2)
- PEX5 (peroxisomal biogenesis factor 5)
- SOX9 (SRY-box transcription factor 9)
- INSR (insulin receptor)
- WWOX (WW domain containing oxidoreductase)
- CYP11B1 (cytochrome P450 family 11 subfamily B member 1)
- NR0B1 (nuclear receptor subfamily 0 group B member 1)
- PEX26 (peroxisomal biogenesis factor 26)
- FGFR2 (fibroblast growth factor receptor 2)
- ORC6 (origin recognition complex subunit 6)
- VAMP7 (vesicle associated membrane protein 7)
- ORC1 (origin recognition complex subunit 1)
- POR (cytochrome p450 oxidoreductase)
- KAT6B (lysine acetyltransferase 6B)
- FRAS1 (Fraser extracellular matrix complex subunit 1)
- UBE3B (ubiquitin protein ligase E3B)
- WT1 (WT1 transcription factor)
- ATIC (5-aminoimidazole-4-carboxamide ribonucleotide formyltransferase/IMP cyclohydrolase)
- AGPAT2 (1-acylglycerol-3-phosphate O-acyltransferase 2)
- CDC45 (cell division cycle 45)
- CD96 (CD96 molecule)
